Smad1 (SMAD family member 1)
Mus musculus, TFLink, small- and large-scale evidence

Targets (2253):
Nprl3, Ehd1, H2ac13, Agap3, Uba2, Adgrl2, Pola1, Urah, Decr2, Garin2, Mcmbp, Pigp, Hus1, Dhx38, Gtf2ird1, Rev1, Tbc1d24, Slc25a21, Gm9958, Ahdc1, Cux1, Pdyn, Ston2, Fubp1, Ccrl2,
Vwa3b, Tomm7, Utp15, E2f3, Mt4, Vps37d, H2ac11, Gm9996, Ehbp1l1, Dnajb11, Il4i1, Fnip1, Abhd18, Nsmce4a, Banp, Klhl5, Tgfb1i1, Traip, Plekha4, Cbx5, Ube2d3, Atp5mg, Slc39a6, Nup58, Defb30,
Ppat, Zfp275, Trim36, Yif1b, Clec4a1, Nfkbiz, Niban2, Thy1, Dstyk, Ghsr, Caskin2, Cpd, Wdpcp, Cdkl2, Zfp395, Nkrf, Zfp414, Arrb1, Gtf2a1, Ms4a4c, Magoh, Zfp532, Cish, Nvl, Prr13,
Spp1, Mtx3, Ddx52, Selenom, Prxl2a, Lingo4, Rbbp7, Pknox1, Dbr1, Emc8, Hyou1, Chmp1a, Rspo1, Itpka, Pla2g4c, Ptpn23, Cfap126, Cd9, Bnip3l, Itgb7, Plekhj1, Rabgap1, Tbx15, Rpl27a, Gjb3,
Igfbp2, Glo1, Polr2b, Exoc5, Ciapin1, Depdc1b, Usp49, Satb1, Plch1, Rps3a1, Zmynd19, Med22, Chaf1a, Ptbp2, Hmbox1, Atxn10, Slain1, Sgk1, Numbl, Abl1, H3c2, Defb1, Pomgnt1, Mms22l, B230217C12Rik,
Samsn1, Bclaf1, Nell1, H2ac7, Ints9, Cyb5d1, Rasal3, Adgrl1, Cdc42se2, Hipk1, Ccar1, Sh3glb2, Adam10, Hmgxb4, Cbfa2t3, Il17rd, Atp8a1, Arhgef18, Celsr2, Insr, Gli3, Ttc39a, Tcl1, Atxn1l, Ccdc186,
Rps15a, Has2, Apod, Fam169a, Mcm4, Clptm1, Catsperg1, Prdx1, Zbtb7a, Kit, Josd2, Tshz2, Slc34a3, Prickle2, Ccnd3, Mob1b, Nsf, Alg9, Pole2, Mtcl3, Dnajb14, Crlf3, Eva1c, Ints4, Rpl23a,
Zfp512b, Dph6, Phf12, Cep164, Rptor, Prdx4, Nxpe4, Sowaha, Bambi, Klf13, Stox2, Mad1l1, Rsbn1, Drc4, Polr2e, F11r, Prpf31, Iqcb1, Trf, Mdh2, Rabgef1, Cdkn1a, Eif5b, Mdh1, Auh,
Tas1r1, Oas1b, Atg2a, Plscr2, Nampt, Rassf7, Nubp2, Tstd1, Timp4, Zfp62, Septin7, Cntrob, Ppox, Apol6, Cip2a, Cited2, Trim59, Fam53c, Tmem129, Efnb3, Noa1, Irag2, Drd1, Porcn, Rhd,
Cct5, Chn1, Ift80, Relch, H2ac22, Rpl4, Urgcp, Scamp1, Pnkp, Fadd, D16Ertd472e, Tmem231, Slu7, Ahcyl1, Slc16a13, Gm27021, Sec23a, Fbxl21, Foxn3, Pon3, Mme, Tbcel, Ankrd10, Dis3, Luc7l2,
Fah, Ube2l6, Zfp521, Lsm8, Itgb5, Hdac6, Gm29427, Hsbp1, Ube2t, Rab3gap2, Poldip3, C1qtnf5, Noct, Ap2a1, Slc66a3, Kntc1, Syk, Slc35b4, Cdc42ep3, Coq2, Mdk, 1700069L16Rik, Ddc, Nab1, Ceacam3,
Cachd1, Erlin1, Tiprl, Idua, She, Dscc1, Chordc1, Mgme1, Pisd, Adcy7, Unc13d, Dnaaf6, Tle3, Gata1, Msc, Zfp36, Dsg4, Tmed2, Clec12a, Rarg, Csgalnact2, Dcaf6, Mettl26, Kif2a, Selplg,
Fcor, Pklr, Pfkfb4, Fam184a, Vps4a, Trmt13, Ccnb1, Taf5, Matr3, Cnih4, Naa25, Ccdc28a, Lrsam1, Rnf157, Fbxo7, Slc25a28, Pax5, Gm5148, Trpv2, Cdhr18, Crb1, Coro7, Tbrg1, Rraga, Myl4,
Ccnt1, Cfap97d2, Dck, Tmbim1, Tipin, Borcs6, Cd200r4, Cfap45, Tlx2, Ace3, Spata33, Hcfc1r1, Rabep2, Mrps21, Dnajc27, Secisbp2, Havcr2, Fyttd1, Wdr37, Ppm1d, Spata31f1a, Pole, Ipmk, Rin2, Atad3a,
Jtb, Pradc1, Cops3, Vps28, Mgat4a, Snx22, Zfp790, Denr, Haus5, Mgat5, Crem, Prdx2, Wfs1, Dipk1a, Me2, Sema6a, Get4, Rgs3, Mfsd11, Cd81, Ramac, Taf10, Cdc26, Nmnat2, H3c1,
Cpsf4l, Lsm3, Creg1, Pcdh9, Rbm6, Patz1, Shmt2, Nek7, Zfp658, Dguok, Gdf9, Lpp, Dhrs7, Myo18a, Rab6a, Fxr1, Sugp1, Gm10762, Jak1, Usp45, Golm2, Cdc20, Ak4, Fmc1, Pls1,
Mpv17l2, Xrn2, Caps2, Aifm3, Adamts6, Tnfrsf14, Opn1sw, Tab2, Sowahb, Fem1b, Rcn1, Nrip1, Edc3, Acbd5, Mpi, Smim3, Zfp493, Nsun3, Or8k40, Hnrnph1, Treml2, Eddm13, Phf5a, Ubl5, Mcl1,
Ptk2b, Paox, Slc7a7, Asic4, Brca1, Gramd1a, Lman1, Marchf2, Pi4kb, Rogdi, Pfkfb2, Myo1h, Nfatc4, Synj2, Tmem18, Umps, Polr2d, Pigm, Oas1c, Kmt2d, Zfp219, Nanp, Btbd10, Tbl1x, Sbno1,
Mettl8, Tbxas1, Spns2, Marchf7, Tdp2, Zwilch, Wdr77, Fbxo15, Mad2l1, Bmp8a, Liat1, Hemgn, Sharpin, Zfp961, Slc26a1, Cisd1, Reps1, Synj2bp, Cenpf, Tedc2, Scrn2, Dalrd3, Parl, Gm42957, Ssr4,
Traf3ip2, Rpl35, Treml4, Setd5, Adnp, Tmem177, Dhdh, Unc5d, Mre11a, Prmt5, Bola3, Sgce, Zbtb5, Dpy19l1, Mxd3, Smndc1, H2ac23, Itsn1, Gli1, Chd9, Slc25a40, Klhl34, Emc9, Rictor, Atf2,
Nipbl, Nppb, Sez6, Rnf26rt, Pmaip1, Ppm1b, Sh3kbp1, Fam43a, Steap3, Tmem79, Tcea1, Trappc1, Septin8, Rps7, Plekhm3, B4galnt2, Tmem218, Tfap4, Bace1, Acss2, Pef1, Vrk2, Spata31d1b, Esrra, Dars1,
Ngdn, Exo5, Ptpn3, Frem3, Dek, Palld, Mgat4e, Hyal2, Ift46, Dimt1, Pxn, Dynll1, Cdc5l, Acss1, Add2, Srebf1, A930004D18Rik, Or2w1b, Zcchc3, Pik3r2, 9130213A22Rik, Lrpprc, Uba7, Pdcd7, Akt2,
Med13l, Shmt1, Rps11, Hnrnph3, Hrh4, Rnf8, Xntrpc, Kcnj4, Ssc4d, Ofd1, Kcne3, Tnfsf11, Gtf3c6, Cyth3, Ripor1, Anapc16, Eps15, Ddx20, Ctnna3, Tcte2, Myh13, Ttf1, Gclm, Dcaf17, Med1,
Xpnpep1, 4930519G04Rik, Wsb1, Gtpbp2, Atraid, Vrtn, Gmeb1, Larp1b, Fxr2, Rerg, Srcap, Cped1, Gm5475, Sgo1, Hip1r, Gid8, Cenpt, Tnrc18, Ppp1cb, Chic2, Tmem144, Rpe, Morn3, Zcchc14, Kcnq1,
Nfe2l2, Rpl12, Ccdc88a, Slc26a3, Smarcc2, Zswim1, Mtif3, Agfg1, Pofut1, Col5a1, Adss2, Gm11733, Lpin3, Dynlt1, Dab2ip, Sptb, Ell, Arhgap45, Cpne7, Mpp2, Rab33b, Plagl1, Glipr1, H2-T13, Zmym4,
Otub1, Sgo2b, Clec2d, Helb, Nsd3, Myef2, Msrb2, Terf2, Rhbdd3, Wdr44, Dzip3, Acbd6, Nob1, Pcm1, Tuba1b, Cnot3, Nnat, Wnk1, Clcn3, Crip2, Cnppd1, Apeh, Amhr2, Rgs13, Atn1,
Lrrc3c, Mfap3l, Utp3, Gm14401, Plce1, Ube3a, Mylip, Ybx3, Mknk1, Fbln2, Id2, Ciao1, Zbtb38, Orc6, Tbx20, Trip12, Tlk1, Ppfibp2, Psph, Prpf38b, Pigv, Opn3, Map3k3, Crtc3, Tlk2,
Lyzl6, Rdh10, Nfatc3, Eif5, Rbp2, Snrpb, Polr3h, Sacm1l, Haus1, Atp5mc1, Ddx23, Ralbp1, Micu1, Sytl1, Erp29, Kdsr, Lyrm7, Rab14, Pkig, Mrps14, Omg, Ino80, St8sia1, H2bc12, Pdk1,
Sppl2a, 1810062G17Rik, Pole4, Arid1a, Casz1, Creld2, Abi1, Mta2, Taco1, Khsrp, Zmynd11, Slc17a5, Sumo2, Acot13, G3bp2, Slc25a5, Ndufa11, Gpatch3, Rhag, Smg5, Pank2, Strip1, Camk1d, Sgsm2, Cbr1,
H1f3, Ephx3, Stat3, Zdhhc17, Rhobtb1, Spta1, Zfp704, Rbm26, Limk1, Ankrd40, Rpl19, Ppp1r12a, Hspa4, Slc4a1, Gde1, Kalrn, Abca3, Lhfpl7, Trim26, H2ac4, Sulf1, Gm20604, Pum3, Liph, Cul1,
Lin7c, Gnb1l, Vmac, Nab2, Trim24, Wbp11, Scamp5, Capzb, Hoxa3, Etv4, Ppfia1, Efhb, Col4a1, St3gal4, Abca17, Axdnd1, Tmem116, Zwint, Srsf4, Aifm1, Smc4, Tmem121b, Nphp1, Tmem39a, Snhg16,
Ppp1r15a, Pdlim5, Lsr, Rfx1, Clk2, Mospd3, Cox11, Sertad2, Map2k7, Dlg5, Anxa11, Fzd2, C2cd3, Fancd2, Man2a1, Med19, Ppcdc, Cpsf3, Med7, Micos10, Lgals8, Bcl7c, Actr3, Litafd, Smurf2,
Pbk, Dppa5a, Cdc25a, Kpna7, Eif1ad14, Slc12a5, Pcyt2, Rgs20, Mpzl2, Rnf4, Hells, Ncapg, Vps36, Tfpi, Bzw1, Lrig2, Fancg, Naprt, Tmem127, Arhgef12, Nrbf2, Arhgef25, Map2k2, Ikzf4, Cklf,
1700064H15Rik, Vcan, Dync1i2, Ssbp3, Kif14, Myc, Cnpy1, Rfc5, Ccdc28b, Acyp1, Cenph, Rbpj, Popdc2, Magi2, Exoc3l, Ahctf1, Ifi204, Psmb4, Itm2b, Cd248, Polr3a, B4gat1, Fgd4, Ggnbp2, Sema6b,
Top3a, Zfp60, Bcl3, Tmc4, Gpc6, Elp2, Ercc4, Hk1, Immt, Zfp566, Myo15a, Spdl1, Lrrc2, Pik3r1, Kdm5b, Spi1, Naa16, Psma3, Slc25a4, Stk38l, H2bc3, Hnrnpk, Rab11a, Polrmt, Shprh,
Ranbp2, Thoc1, Grcc10, Wwox, Ddx56, Cox20, Lmbr1, Parp16, Mtfr1l, Zbtb40, Plcb4, Rab5c, Herc3, Fam234a, B3gnt5, Agtpbp1, Nptn, Trim16, Rsrc2, Mrpl57, Snrpg, Dcbld2, Arhgap20, Rbm25, Pepf,
Nmd3, Calr, Zfp788, Myg1, H2bc22, Tns3, Asl, Cox4i1, Epn1, Polr3e, Rnf214, Ubl7, Ints7, Zfyve27, Dhx9, Gp5, Haus4, Rps29, Lrriq4, Icam4, 1110004F10Rik, Slc1a1, Lrp1, Rab3il1, Parpbp,
Mbnl1, Edrf1, Ccdc107, H2-T24, Gdi1, Tbc1d8, Gpd2, E2f2, Ube2o, Eef1a2, Tmem107, Runx1, Tmem63c, Ccdc68, Cdca5, Pmf1, Tulp2, Itga9, Epb41l5, Ranbp17, Pik3c2a, Trpm3, Cux2, Ptdss2, Fut10,
Lyl1, Mettl16, Gypc, Fkbp6, Rcbtb1, Pnpla1, Ube2d2a, Psen2, Shb, Aff1, Thada, Thap2, Sfrp4, H2ac12, Bmal1, Lars1, Kdm3b, Smim13, Cep350, Eci3, Ddx19a, Hrob, Trappc2, Cand1, Vps51,
Nek8, Ltb4r1, Aqp8, Hsd17b11, Kctd13, Snx5, Gria4, Cxxc5, Smg7, Anp32e, Cnbp, Atxn7l1, Anapc7, Cep55, Smarcd2, Ilf2, Nup62cl, Pelo, Grap2, Thap1, Usp5, Fundc1, Rb1, Fignl1, Ubash3b,
Sntb2, Prim1, Commd10, Unc5a, Emx2, Ppp1r8, Mpc2, Ccdc159, Akap13, U2surp, Snapin, Bmp2, Supt5, Urod, H1f2, Gm9936, Megf11, Slc39a10, Atp5f1b, Mest, Elavl2, Adck2, Zfp398, Usp18, Yy1,
Wsb2, Rusf1, Eloc, Naa38, Il4, Spc25, Cpa3, Elovl6, Kyat1, Pgam1, Art4, Cwc22, Zfp383, Atg4b, Ccnl2, Ankrd48, Zc3hc1, Ifitm1, Crisp2, Ap4m1, Tial1, Lnpep, Shroom3, Rpl39l, Ca1,
Vapa, Supt16, Hmces, Zfp36l1, Rbbp5, Zfpm1, Tmed9, B9d2, Mrpl15, Acot1, Zfp867, Rgs6, Paxbp1, Morc3, Il1rl1, Syngr2, Styxl1, Ighg1, Rtn4, Atg16l1, Cltrn, Runx2, Gdi2, Ddx28, Ints8,
Amacr, Ska1, Ndor1, Eeig2, Dcaf8, Txnrd1, Abcc6, Glra3, Poli, Tmprss5, 2700049A03Rik, Nt5c3, Tchp, Pkd1l2, Nid2, Tmem209, Tmem143, Plxnc1, Tpm3, Fam131a, Ank1, Mnt, Rbfa, Mageb16, Gpc4,
Cfap70, Nol11, Ppp1r2, Meis2, Tom1l1, Atpsckmt, Nans, Cyp39a1, Npl, Spry4, Pla2g12a, Cox7b, Cdk12, Slc39a9, Wrap53, Rapgef6, Sox6, Kctd5, Rffl, Cul4a, Tnnt1, Col2a1, Arhgef10l, Rgl2, Hilpda,
Bmp4, Wapl, Mcpt9, Sec23ip, Gtf2i, Tigar, Csde1, Cyb5r4, Lmo2, Dpy19l4, Trp53rka, Eif4a3, Uros, Gpr85, Pigk, Smim26, Ash2l, Dapk3, Nsmaf, Anxa5, Trav18, Chrna9, Zfp57, Cd2bp2, Hif3a,
Mettl23, Ift74, Prkrip1, Cryzl1, Jarid2, Gnas, Cst12, Morc4, Fra10ac1, Llgl2, Atg7, Gmppa, Serbp1, Fbxo16, Plekha8, Ctbp2, Snx29, Pepd, Eml5, S100a4, Stx4a, Ccdc90b, Exoc8, Adgrg5, Ndufs7,
Gnat2, Ptpn6, Mlxip, Gm5444, Morf4l1, Atp5f1c, Upf3a, Zfp346, Rbm5, Nudt19, Sh3bgrl, Rab1a, Wbp4, Tmco1, Lamp1, Ralgds, Gtsf1l, Rcan1, Tmem242, Vangl1, Spry1, Slfn14, Lman2, Uqcc5, Rnf207,
Tns1, Ubap1, Ube2d2b, Senp1, Clasp1, Snrnp35, Fgfbp1, Coq10b, Dmxl1, Myo10, Thoc6, Col18a1, Mettl17, Mapkapk3, Gstz1, Cntnap2, Wdr73, Zfp455, Pi4k2b, Tmem164, Itga6, Nipsnap2, 4933406P04Rik, Paqr7, Irs3,
Lrrc39, Atp2b4, Maml2, Zrsr2-ps1, Tcp11l2, Eif4e1b, Spink4, Rabgap1l, Sema5b, Capn3, Col1a1, Dyrk3, Zfp958, Pigu, Sfr1, Oxsr1, Cenpu, Mtch2, Snrpa, Plod2, Atf7ip, Maml3, Cltc, Srsf2, Prdm15,
St8sia4, Ccne2, Phf21b, Bcas3, Mcpt2, Prr14, Tbc1d17, H1f1, Skap1, Ap1b1, Gbp4, Bmpr1b, Usp46, Brd1, Ptger4, Ankrd6, Fbxo31, Arhgap18, Ctse, Tm7sf3, Srsf3, Bglap3, Lgi1, Srek1, Mob1a,
Necab1, Vps4b, Rap2a, Ifitm5, Taf1d, Ppm1g, Foxk1, Qrich1, Ubxn1, Rab2b, Lyrm1, Mid1, Tmem183a, Atxn3, Psmb8, Cct7, Ckmt1, Hdac7, Map3k7, Sec61a2, Supt3, Cdc42bpa, Chst8, Sgpl1, Alg11,
Tssk6, Adora3, Tomm22, Nck2, Sema4d, Usp53, Hhex, Spred2, Gadd45a, Pex11b, Ddx3x, Ncoa4, Samd9l, Thtpa, Itgb1, Vdac1, Acot7, Pml, Ipo4, Slc30a2, Nop58, Lrpap1, Ednrb, Tfpt, Rasal1,
Pnisr, Nucleolin, Tnfrsf22, Apbb2, Scarb1, Letm1, Eapp, Mymx, Psme3, Kin, Sgms1, Runx3, Lctl, Agbl5, Smim14, Ssbp2, Dlg3, Mob4, Tub, Zfc3h1, Fgd6, Wwp1, Atxn2l, Dcun1d3, Abcc1,
Sfi1, Fntb, Etl4, Ate1, Skic3, Nup37, Slc41a3, Pttg1ip, Cdk18, Drg1, Lasp1, Zfp386, Myorg, Zbtb8b, Tmem86b, Tpx2, Trim56, Clec4n, Lrrtm3, Baiap2, Ankrd13c, Mroh1, Scn3a, Cdk5rap3, Ifitm3,
Ribc1, Ccl7, Tnfrsf11b, Habp4, Synpo2, Tmem131l, Zfp345, Wdr38, Tet1, Rab29, Setdb2, Aptx, Sox15, Brf1, Itgb1bp1, Exph5, Tal1, Dnaja3, Rnase4, Septin9, Ass1, Tdrd3, Pde4b, Cct8, Lpin2,
Col4a2, Aco2, Nhp2, Acsl4, Rdm1, Tprg1l, Arid1b, Ogt, Bop1, Cul3, Ccdc92b, Dmgdh, Lrp2bp, Cyb5r3, Rgs12, Rbks, Gstt2, Tbkbp1, Usp2, Prkci, Irf9, Tsku, Polr1c, Dohh, Zbtb39,
Herc2, Flywch1, Akt1s1, Kmt5a, Atf6, Ttc14, Tlnrd1, Sgtb, Stag1, Fhdc1, Ankra2, Mtcl1, Tk1, Wdr6, Acat1, Apobec1, Large1, Ikzf5, Emilin1, Maf1, Prdx6b, Rpl7a, G2e3, Lsm14a, Ldb1,
Tia1, Ccnf, Dctn6, Ralgps2, Npc1, Cdca3, Trim34a, Or7e177, Rps6, Sun1, Lgr4, Stard3, Rnase6, Zfp260, Fer1l5, Gatc, Tspyl3, Notch4, Tmem106a, Gm20721, Greb1, Csf2rb, Bag1, Zfp825, Gtpbp6,
Sf3a2, Lnx2, Spon2, Tubgcp5, Stxbp4, Tmem41b, Trappc14, Ssmem1, Mast2, Scyl1, Magohb, Sh3bgr, Gfi1b, Dmap1, Klhdc8b, Icmt, Mettl25b, Nfyc, Slc25a15, Usp3, Fancd2os, Axl, Ccdc14, Gcn1, Sytl3,
Ppp1r36dn, Tcf3, Sertm1, Gm28047, Mcts2, Odr4, Swi5, Mff, Slc39a4, Paics, Ifrd2, Tmigd3, Gm10643, Necap2, Atp1b3, Esrp2, Washc3, Optc, Mrps31, Rsad1, Carmil3, Mmaa, Sars1, Gse1, Chst5,
Uri1, Pigq, Fam169b, Pdcd4, Gclc, Nktr, Pnn, Leng8, Pdia2, Map3k10, Mysm1, Rc3h2, Ap1ar, Ppp6r3, Ralgapa2, Rprd2, Dyrk1b, Gm20661, Alg8, Ufsp2, Adgrb2, Septin1, Dnajb4, Nkx2-1, Sgpp1,
Parp4, Pop7, Zmiz1, Tsen54, Cerkl, Zmynd8, Sde2, Nudt1, St7, Zc3h11a, H2-K1, Mrpl10, 6820408C15Rik, Prrc2a, Npy1r, Ackr4, 3830408C21Rik, Prss16, Kiaa1522, Gm28043, Pgm2, Eml2, Gaa, Rras2, Pus1,
Mafg, Abcg4, Sirt4, Hoxa7, Dppa4, Chrdl2, Exo1, Styx, Ythdc1, Fbxl20, Tab3, Arrdc5, Dazap1, Acadsb, Pde8a, Sec62, Ncam1, Cabin1, Actl9, Dhx32, Lgmn, Mex3c, Thap11, Alg12, Grk4,
Bcar3, Prg2, Kazald1, Sms, Uprt, Kcnj10, Etf1, Mov10, Lrrc1, Srek1ip1, Fam98c, Bltp1, Selenoh, Aloxe3, Relt, Acp5, Spic, Nlrp6, Parp2, Schip1, Yipf3, Srp72, Chuk, Atp5pb, Usp37,
Orai1, Npm1, Ccdc141, Gsdma3, Troap, Slc7a3, Alpk3, Stn1, Ghitm, Ncapg2, Gga1, Khdc1b, Dusp6, Gga2, Hist1h2ap, Eef2k, Wnk4, Clta, 4930402K13Rik, Arhgdib, Adamtsl1, Cep63, Wtap, Gm17545, Txn1,
Sipa1l3, Tmsb10, Fyb1, Commd1, Oas2, Cpox, Gm20708, Cxxc4, Hycc1, Ppp1r9b, Atf7, Rpp38, C3ar1, Slc35b1, Rusc2, Sh3glb1, Tcfl5, Ubap2l, Ddhd2, Sema4c, Smpd4, Pik3ip1, Pih1d1, Erh, Znfx1,
Matk, Socs7, Arl2bp, Chchd7, Micu2, Coq9, Slc6a7, Mtdh, Acss3, Slc25a1, R3hcc1, Psmb2, Atxn7l3b, Stpg3, Zfp369, Rfc1, Tnfrsf9, Smad6, Adra1a, Vmp1, Galnt2, Fxyd3, Cul5, Fgfr1op2, Churc1,
Prdm9, Tut7, Ifitm2, Naa35, Anxa3, Wac, Zfp827, Eif4a2, Gemin7, Cldn34c1, Hnrnpm, Jmjd1c, Hmbs, Rnf121, Mynn, Slc60a2b, Prcc, Abcb6, Adipor2, Tssc4, Spsb3, Syt7, Mgat4f, Usp12, Trp53,
Tmx1, Rmi1, Mrtfa, Drc8, Psmb3, Ugt1a6a, Dnajc6, Cmtm3, Kif16b, Zfp553, Fryl, Dnm2, Xpo1, Ireb2, Sorbs2, Ddx60, Pigo, Mras, Fbxl12, H2ac8, Rnf144b, Ndst2, Tfr2, Manba, Eif2a,
Ankfy1, Mtcl2, Ntn3, Aga, Nol9, Ptrh2, Robo4, Ovol2, Taok1, Bcat1, Tspo2, Gpbar1, Kcnt1, Plekha7, Daam1, Coasy, Prpf4, B3gnt2, Ywhae, Mtch1, Taf7, Abi2, Mllt6, Ercc6l2, Msh2,
Msmb, Isca1, Zmiz2, Atp8b2, Sec24a, Mccc2, Adamts13, Klhdc9, Macf1, Ccdc92, Gpa33, Mak16, Ino80d, Med16, Copb2, Acvr1, Slurp2, 9130230L23Rik, Gm26920, Agtrap, Ccnj, Sybu, Pcnt, Gemin2, Ano4,
Aebp2, Chmp5, Sdcbp, Mllt3, Arhgef15, C7, A730049H05Rik, Neurl3, Tsc22d4, Blcap, Zfp936, Nup133, Poc1a, Dab2, Map4, Crebzf, Asxl1, Chi3l1, Unk, Acin1, Tmcc2, Pign, Inpp5f, 9430015G10Rik, Ewsr1,
Rhpn2, Zzz3, Srsf1, Pcdhgc5, Rhot1, Acmsd, Tmem131, Mcm7, Rad54b, Metap2, Foxh1, Isg20l2, Adamtsl5, Dennd1a, Arx, Appl2, Ube2e3, Rnpc3, H3-3a, Zap70, Xiap, Mgat4b, Lrrc28, Ptpn12, Txnl4b,
Mmp17, Drosha, Psd3, Suv39h1, Dpp6, Tmem245, Rps10, Pex11a, Mmp27, Cars1, Trh, Atosb, Slc40a1, Mtmr3, Psmd5, Hmgb3, Efhd1, Rpl23, Samtor, Xndc1, Bmal2, Vdac3, Mtif2, Agl, Iba57,
Dctn2, Spmip7, Ctc1, Frrs1, Or52n2c, Smad7, Tnfrsf26, Baz2b, Srsf5, Rgs18, Pou4f1, Kctd6, Kctd17, Apobec3, Fam117a, Prkacb, Eif3l, Eef1d, Pkp4, Agap1, Ccdc12, Kpna2, Zswim2, Nudt2, Hey1,
Arap1, Ap1g1, Ppp4r3b, Stk38, Col26a1, Eif2ak2, Slc25a27, Rngtt, Arhgap12, Tfeb, Vps35l, Zfp652, Ptges3, Zc3h10, Tirap, Timm13, Ccnl1, Epg5, B4galt1, Ptgr2, Gpr146, Tpr, Gga3, Pax6, Arl15,
Fundc2, Nlrc3, Llgl1, Rfx4, H2bc7, Mycbp2, Brwd1, Adgrb3, Rfesd, Ankrd17, Pde4d, Nras, Ssr2, Ccdc9b, Camk2g, Uhrf2, Timm17a, Padi6, Srsf10, Cc2d1b, Kel, Maea, Oasl2, Faah, Cldn13,
Mrps12, Nop14, Miga2, Sptbn2, Rbm39, Tax1bp1, Eid1, Zfp740, Syne2, Aldh16a1, Rbm4b, Nanog, Aim2, Gin1, Foxk2, Epb41l4a, Arf4, Inhca, Dpep2, Golgb1, Atad5, Bspry, Sord, Mtus1, Eed,
Tsr1, Prkdc, Trappc9, Trim2, Polg, Tsnax, Sec63, Spryd4, Herc1, Akirin1, Cep170, Grb2, Ino80c, Tspyl1, Ccnd2, Pcdh18, Ttk, Spag9, Pcyt1b, Nipsnap1, Mrtfb, Orc4, Rpl17, Nsun4, Upf3b,
Zc3hav1, Pds5a, Srrt, Zscan30, Rnf128, Rere, Ssbp1, Lcmt2, Frzb, Fbxl19, Jade1, Ccdc125, Ints10, Syt12, Lrrc49, Ralgps1, H4c1, Ero1a, Wrnip1, Ric8b, Tmem45a, Trgj2, Pstpip1, Vps35, Eaf2,
Fyco1, Lamb2, Gm9817, Hvcn1, Sfxn5, Rpl26, Cdyl, Got1, Tspyl4, F8, Kansl1, Msx2, Chmp7, Nqo2, Eftud2, Eda2r, Nutf2, Thap7, Snx3, Cox7a1, Tmem161a, Srp19, 4930522L14Rik, Cd2ap, Unc13b,
Vsig10, Cmtr1, Erv3, Lims1, Mrps18c, Inpp5d, Cyc1, Ints13, Iars2, Ptpn4, Slc4a10, Mbtps1, Zfp37, Cirbp, Sardh, Usp10, Rora, Zfp664, Eln, Cep70, Tep1, Wdr81, Lrrc3b, Eno4, 2210418O10Rik,
Rcsd1, Irf8, Bod1, Fam76a, Pakap, Trbv31, Dlc1, Tyro3, Mau2, Trip4, Gjc1, Slc6a16, Zfpl1, Cetn3, Ggt1, Slc30a10, Osbpl5, Mgst2, Gpx1, Cnpy2, Fbxl22, Rnf212, Zfp423, Rps15, Rps2,
Usp14, Polr1d, Mylk3, Zfp609, Mrpl52, Ank3, Slc2a7, Glce, Agap2, Sec24c, Adgrl3, Cenpb, Rfc4, Tasor2, Jund, Nkx2-5, Ahcyl2, Lta4h, Pxmp2, Serpine1, Dnase2a, Trim6, Rab5a, Knl1, Ackr3,
Uba52, Rpl28, Sack1e, Asph, Slc37a3, Kansl3, Phactr4, Sipa1l1, Mrps7, Lin54, Klf3, Tex9, S1pr1, Zmym3, Smdt1, Ermap, Fitm2, Tnpo3, Got2, Ubr3, Cd200r3, Akap11, Mrm2, Scg5, H2ac6,
Smc1a, Tacc3, Atg16l2, Slc15a4, Mgat1, Gata2, Ckap5, Plekhg2, Sos1, Gpr19, Ninl, Kif24, Svil, Hsp90aa1, Mccc1, Ccdc62, Afmid, Hsp90b1, Rbm15, Ppp4r1, Dmwd, Ebf1, Zbtb25, Abcb8, Slc5a6,
Tbcd, Gabbr1, Puf60, Fabp3, Abcb7, Gm10277, Acp6, Prickle1, B4galt3, Idh3g, Gm7008, Etv5, Pcmtd1, Rin3, Epb42, Ankrd35, 4833439L19Rik, Id3, Kdg4, Prkab1, Cbfb, Arf3, Zbtb7b, Lrrc34, Syngr4,
Rbm19, Atf5, Glt8d2, Txndc9, Mtfr1, Emp1, Atp6v0a1, Krt222, Cab39l, Kif23, Il1b, Crot, Tspan5, Kctd4, Siah1b, Ints14, Pbld2, Tnfaip2, Adam5, Pbld1, Gstp3, Dido1, Grid2ip, Ska3, Tspan32,
Mpp1, H2bc4, Huwe1, Slc29a1, Gypa, Cox15, Usp1, Xpc, Ubc, Rps19, Fancc, Eif1ad, Etfa, Dcaf11, Slc7a11, Serpina3i, Stx3, Ang, Trim71, Zbtb1, Nap1l5, Smcr8, Ms4a2, Ddx18, Tcf25,
Snapc5, Tbc1d1, Bckdk
